LINC00452
Homo sapiens, Enrichr library lncHUB lncRNA Co-Expression

Set type: genes whose expression correlates most with the named gene across public RNA-seq samples
Resource: https://amp.pharm.mssm.edu/lnchub/

Genes (100):
- ATP6V0D2 (ATPase H+ transporting V0 subunit d2)
- ATP6V1B1 (ATPase H+ transporting V1 subunit B1)
- ATP6V1G3 (ATPase H+ transporting V1 subunit G3)
- AXL (AXL receptor tyrosine kinase)
- BANF1 (barrier to autointegration nuclear assembly factor 1)
- BEND2 (BEN domain containing 2)
- BRMS1 (BRMS1 transcriptional repressor and anoikis regulator)
- C11orf68 (chromosome 11 open reading frame 68)
- C19orf33 (chromosome 19 open reading frame 33)
- C6orf58 (chromosome 6 open reading frame 58)
- CATSPERH (catsper channel auxiliary subunit eta)
- CCDC85B (coiled-coil domain containing 85B)
- CDC20 (cell division cycle 20)
- CDCA4 (cell division cycle associated 4)
- CDKN3 (cyclin dependent kinase inhibitor 3)
- CFAP58 (cilia and flagella associated protein 58)
- CFL1 (cofilin 1)
- CIROZ (ciliated left-right organizer protein containing ZP-N domains)
- CLNK (cytokine dependent hematopoietic cell linker)
- COA8 (cytochrome c oxidase assembly factor 8)
- DEFB103A (defensin beta 103A)
- DEFB103B (defensin beta 103B)
- DEFB106A (defensin beta 106A)
- DEFB107A (defensin beta 107A)
- DEFB107B (defensin beta 107B)
- DMRT2 (doublesex and mab-3 related transcription factor 2)
- DRAP1 (DR1 associated protein 1)
- E2F4 (E2F transcription factor 4)
- EID3 (EP300 interacting inhibitor of differentiation 3)
- ERP27 (endoplasmic reticulum protein 27)
- FGF5 (fibroblast growth factor 5)
- FOSL1 (FOS like 1, AP-1 transcription factor subunit)
- FOXI1 (forkhead box I1)
- FSCN1 (fascin actin-bundling protein 1)
- GAS6 (growth arrest specific 6)
- GBX1 (gastrulation brain homeobox 1)
- GGN (gametogenetin)
- GPR142 (G protein-coupled receptor 142)
- HAP1 (huntingtin associated protein 1)
- HIKESHI (heat shock protein nuclear import factor hikeshi)
- HS3ST3A1 (heparan sulfate-glucosamine 3-sulfotransferase 3A1)
- KATNAL2 (katanin catalytic subunit A1 like 2)
- KLC2 (kinesin light chain 2)
- LAMA3 (laminin subunit alpha 3)
- LAMB3 (laminin subunit beta 3)
- LAMC2 (laminin subunit gamma 2)
- LAMP1 (lysosome associated membrane protein 1)
- LGALS1 (galectin 1)
- LHX5 (LIM homeobox 5)
- LOXL1 (lysyl oxidase like 1)
- LRRC38 (leucine rich repeat containing 38)
- LVRN (laeverin)
- MAP3K10 (mitogen-activated protein kinase kinase kinase 10)
- MED6 (mediator complex subunit 6)
- MS4A13 (membrane spanning 4-domains A13)
- MUS81 (MUS81 structure-specific endonuclease subunit)
- NFATC1 (nuclear factor of activated T cells 1)
- NKX6-3 (NK6 homeobox 3)
- NRBF2 (nuclear receptor binding factor 2)
- NTSR1 (neurotensin receptor 1)
- ODAD3 (outer dynein arm docking complex subunit 3)
- OXCT1 (3-oxoacid CoA-transferase 1)
- PDPN (podoplanin)
- PLAU (plasminogen activator, urokinase)
- PLEK2 (pleckstrin 2)
- PPP1R14B (protein phosphatase 1 regulatory inhibitor subunit 14B)
- PRPF31 (pre-mRNA processing factor 31)
- PSMD8 (proteasome 26S subunit, non-ATPase 8)
- PVALB (parvalbumin)
- PXN (paxillin)
- RASA3 (RAS p21 protein activator 3)
- RFPL4A (ret finger protein like 4A)
- RFPL4AL1 (ret finger protein like 4A like 1)
- RIN1 (Ras and Rab interactor 1)
- RNF26 (ring finger protein 26)
- SART1 (spliceosome associated factor 1, recruiter of U4/U6.U5 tri-snRNP)
- SERPINE1 (serpin family E member 1)
- SH2D2A (SH2 domain containing 2A)
- SKAP1 (src kinase associated phosphoprotein 1)
- SNX15 (sorting nexin 15)
- SPEM3 (SPEM family member 3)
- SPHK1 (sphingosine kinase 1)
- SPINT2 (serine peptidase inhibitor, Kunitz type 2)
- SPRED3 (sprouty related EVH1 domain containing 3)
- TEX29 (testis expressed 29)
- TMEM255B (transmembrane protein 255B)
- TMEM39B (transmembrane protein 39B)
- TPD52L2 (TPD52 like 2)
- TRIM46 (tripartite motif containing 46)
- TRPM5 (transient receptor potential cation channel subfamily M member 5)
- TUBB6 (tubulin beta 6 class V)
- TUBGCP3 (tubulin gamma complex component 3)
- UCHL3 (ubiquitin C-terminal hydrolase L3)
- UPP1 (uridine phosphorylase 1)
- VEGFC (vascular endothelial growth factor C)
- YIF1B (Yip1 interacting factor homolog B, membrane trafficking protein)
- ZFPL1 (zinc finger protein like 1)
- ZNF146 (zinc finger protein 146)
- ZNRD2 (zinc ribbon domain containing 2)
- ZSCAN5A (zinc finger and SCAN domain containing 5A)
